Organism: Aspergillus nidulans FGSC A4
Source: Gene Ontology annotations
Aspect: molecular function
Evidence codes: IBA biological aspect of ancestor; IDA direct assay; IEA electronic annotation; IMP mutant phenotype; ISA sequence alignment; ISS sequence or structural similarity

Genes annotated directly (7):
- ANIA_07632: enables, IBA; IEA
- alcA: enables, IDA PMID:3156582; IMP PMID:6132393; IBA; IEA; 1 more
- alcB: enables, IDA PMID:8821658; IBA; IEA; ISA PMID:8821658
- asqE: enables, IEA
- alcC: enables, IBA; IEA
- ANIA_01868 (hydroxyacid-oxoacid transhydrogenase): enables, IBA; IEA
- AN2882: enables, IEA

Genes annotated directly: enables, IBA (6):
- ANIA_06813 (uncharacterized protein)
- ANIA_10358
- ANIA_02061 (uncharacterized protein)
- ANIA_05913
- ANIA_05234
- ANIA_05178

Further genes annotated to more specific terms (8):
ANIA_00774, ANIA_03700, ANIA_04336, ANIA_02666, ANIA_08552, ANIA_00942, xdhA, ANIA_08109

GO term: alcohol dehydrogenase (NAD+) activity
Catalysis of the reaction: an alcohol + NAD+ = an aldehyde or ketone + NADH + H+.
Identifier: GO:0004022
Synonyms: aldo-keto reductase (NAD) activity
Parent terms: is a alcohol dehydrogenase [NAD(P)+] activity
Child terms with annotated genes: L-iditol 2-dehydrogenase (NAD+) activity (8)
